retinal rod cell development
Sus scrofa, Gene Ontology annotations

Development of a rod cell, one of the sensory cells in the eye that reacts to the presence of light. Rod cells contain the photopigment rhodopsin or porphyropsin and are responsible for vision in dim light.

Identifier: GO:0046548
Parent terms: is a eye photoreceptor cell development; part of retinal rod cell differentiation
Aspect: biological process
Evidence codes: IBA biological aspect of ancestor; IEA electronic annotation

Genes annotated directly (3):
- NRL (neural retina leucine zipper): involved in, IBA
- RP1: involved in, IEA
- SAMD7 (sterile alpha motif domain containing 7): involved in, IEA
